Organism: Canis lupus familiaris
Source: Gene Ontology annotations
Aspect: biological process
Evidence codes: IEA electronic annotation

Genes annotated directly (1):
- SHLD1 (shieldin complex subunit 1): involved in, IEA

Further genes annotated to more specific terms (11):
PRKDC, PARP3, MAD2L2, MRE11, RIF1, AUNIP, PNKP, CYREN, SMCHD1, WRAP53, KMT5C

GO term: regulation of double-strand break repair via nonhomologous end joining
Any process that modulates the frequency, rate or extent of double-strand break repair via nonhomologous end joining.
Identifier: GO:2001032
Synonyms: regulation of NHEJ
Parent terms: is a regulation of double-strand break repair
Regulates: regulates double-strand break repair via nonhomologous end joining
Child terms with annotated genes: negative regulation of double-strand break repair via nonhomologous end joining (3); positive regulation of double-strand break repair via nonhomologous end joining (10)
